# leukotriene signaling pathway

Organism: Canis lupus familiaris
Source: Gene Ontology annotations
Aspect: biological process
Evidence codes: IEA electronic annotation

A G protein-coupled receptor signaling pathway initiated by leukotriene binding to its receptor on the surface of a target cell, and ending with the regulation of a downstream cellular process.

Genes annotated directly: involved in, IEA (5):
CYSLTR1, CYSLTR2, LTB4R, LTB4R2, RGS1

Identifier: GO:0061737
Parent terms: is a G protein-coupled receptor signaling pathway
